Organism: Homo sapiens
Source: CellMarker 2.0
Tissue: Nasal mucosa
Condition: normal

Marker genes (2):
- CD163 (CD163 molecule): experiment (PMID 31361601)
- MRC1 (mannose receptor C-type 1): reported as CD206; experiment (PMID 31361601)

Cell type: Macrophage, Nasal mucosa
Cell Ontology: CL:0000235
Papers: Innate and adaptive nasal mucosal immune responses following experimental human pneumococcal colonization. The Journal of clinical investigation 2019 (PMID 31361601)
